# Headache associated with sexual activity

Organism: Homo sapiens
Source: DisGeNET, all sources
Class: Sign or Symptom

Score below 0.1, mostly text-mined (14):
- ALB (albumin)
- OXA1L (OXA1L mitochondrial inner membrane insertase)
- DEFB4A (defensin beta 4A)
- S1PR1 (sphingosine-1-phosphate receptor 1)
- IL6 (interleukin 6)
- KIT (KIT proto-oncogene, receptor tyrosine kinase)
- PGF (placental growth factor)
- PIK3CA (phosphatidylinositol-4,5-bisphosphate 3-kinase catalytic subunit alpha)
- PIK3CB (phosphatidylinositol-4,5-bisphosphate 3-kinase catalytic subunit beta)
- PIK3CD (phosphatidylinositol-4,5-bisphosphate 3-kinase catalytic subunit delta)
- PIK3CG (phosphatidylinositol-4,5-bisphosphate 3-kinase catalytic subunit gamma)
- TGFB1 (transforming growth factor beta 1)
- JPH3 (junctophilin 3)
- DEFB4B (defensin beta 4B)

UMLS: C0393754
